# GO0004181 metallocarboxypeptidase activity

Organism: Mus musculus
Source: miEAA, miRWalk GO mature

microRNAs (3):
- mmu-miR-140-5p
- mmu-miR-17-5p
- mmu-miR-324-3p
